Organism: Homo sapiens
Source: ChEA3, literature ChIP-seq library (part 2 of 2)
Content: genes bound by the factor in one published ChIP-seq study

Putative targets, continued:
MIR4298, MIR4301, MIR4309, MIR4310, MIR4312, MIR4313, MIR4318, MIR4322, MIR4323, MIR449A, MIR449B, MIR449C, MIR451A, MIR454, MIR497, MIR548D2, MIR548G, MIR548H4, MIR548J, MIR548N, MIR548Q, MIR550A1, MIR564, MIR570, MIR575,
MIR580, MIR583, MIR585, MIR589, MIR602, MIR608, MIR611, MIR615, MIR631, MIR639, MIR663A, MIR711, MIR938, MIR939, MIR944, MIRLET7A2, MIXL1, MKNK1, MLC1, MLF2, MLH1, MLH3, MLLT11, MLX, MLXIP,
MMAB, MMP1, MMP10, MMP14, MMP28, MMRN2, MN1, MNX1, MOB3C, MOCOS, MOCS1, MOG, MORC3, MOV10L1, MPDU1, MPHOSPH9, MPND, MPP4, MPP7, MPPED1, MPV17L, MPZL1, MR1, MRM3, MROH1,
MRPL1, MRPL14, MRPL20, MRPL28, MRPL4, MRPL42P5, MRPL43, MRPL49, MRPL52, MRPS10, MRPS6, MS4A10, MS4A15, MSH2, MSRA, MSRB1, MST1L, MSTO2P, MT1E, MT1L, MT1M, MT2A, MT3, MT4, MTA1,
MTA3, MTAP, MTCH1, MTCL1, MTERF2, MTM1, MTMR1, MTMR14, MTO1, MTRF1, MTRNR2L8, MTUS1, MTX3, MUC17, MUC2, MUC6, MUSK, MVK, MXD1, MXI1, MXRA5, MYB, MYBPHL, MYCBPAP, MYH15,
MYH3, MYH6, MYH9, MYL10, MYL12A, MYL12B, MYL5, MYLK, MYNN, MYO10, MYO18A, MYO18B, MYOF, MYORG, MYOT, MYPOP, MYT1, N4BP1, N4BP2L1, N4BP2L2, NAA20, NAA38, NACAD, NAE1, NAGK,
NAGLU, NAIP, NANS, NAPEPLD, NARS2, NASP, NAT8, NAV1, NBEAL1, NBPF3, NBR2, NCALD, NCAPH2, NCF1, NCF1C, NCKAP1, NCOR1, NCS1, NDRG3, NDUFA10, NDUFA11, NDUFA12, NDUFB10, NDUFC2, NDUFV1,
NEB, NECAB2, NEDD4L, NEIL1, NEK1, NEK4, NEK6, NFAM1, NFASC, NFAT5, NFATC4, NFE2, NFE2L1, NFIA, NFIB, NFIX, NFKB1, NFYA, NGFR, NGLY1, NHEJ1, NHLRC2, NHLRC4, NHSL2, NHSL3,
NIBAN2, NID1, NID2, NIN, NINL, NIPAL2, NIPAL4, NIPSNAP2, NISCH, NIT1, NKAIN1, NKAPP1, NKIRAS2, NKPD1, NLGN2, NLRC4, NLRC5, NLRP1, NME2P1, NME7, NME9, NMNAT2, NMNAT3, NMRAL1, NNAT,
NNT, NOBOX, NOC3L, NOC4L, NOL11, NOL6, NOM1, NOP16, NOP53, NOS1, NOX1, NOX4, NOX5, NOXA1, NPAT, NPC1, NPFF, NPHP4, NPIPA1, NPNT, NPR2, NPTX1, NPY4R, NR0B1, NR2F6,
NRBF2, NRCAM, NRG2, NRGN, NRM, NRN1L, NRP1, NRXN1, NRXN2, NSD2, NSD3, NSDHL, NSFP1, NSG1, NSMCE1, NSMCE4A, NSMF, NSUN5P1, NSUN5P2, NSUN6, NT5C2, NT5C3B, NT5DC1, NT5DC2, NTF4,
NTMT1, NTN3, NTN4, NTSR1, NUAK1, NUAK2, NUBPL, NUCKS1, NUDCD3, NUDT14, NUDT18, NUMA1, NUP188, NUP88, NUP93, NUTF2, NUTM2A, NXPH4, NYNRIN, OAF, OAS1, OAS2, OAS3, OBSCN, OCA2,
OCEL1, OCIAD1, OCIAD2, OCRL, ODAD2, OGA, OIT3, OLFM2, OLFML2A, OLR1, ONECUT3, OPN5, OPRD1, OPTN, OR10V1, OR13J1, OR51B4, OR5E1P, OR6B2, OR6B3, ORAI2, ORC1, ORMDL3, OSBP2, OSBPL10,
OSBPL2, OSBPL6, OSBPL8, OSMR, OST4, OSTF1, OTOP2, OTOP3, OTUB1, OTUD5, OTUD7A, OTUD7B, OVOL1, OVOL2, OXR1, OXT, P2RX1, P2RX6, P2RX6P, P2RX7, P2RY11, P3H4, P4HB, PA2G4, PABPC1,
PABPN1L, PACRG, PACS1, PACSIN2, PADI1, PADI3, PADI6, PAFAH1B3, PALM2AKAP2, PALMD, PAM16, PAMR1, PANK1, PAPPA2, PAQR4, PAQR5, PAQR6, PAQR7, PARK7, PARP3, PARP6, PARVA, PARVG, PAX7, PBRM1,
PBX1, PBX3, PBXIP1, PCBP2, PCBP4, PCCA, PCCB, PCDH12, PCDH9, PCDHGA1, PCDHGA10, PCDHGA11, PCDHGA12, PCDHGA2, PCDHGA3, PCDHGA4, PCDHGA5, PCDHGA6, PCDHGA7, PCDHGA8, PCDHGA9, PCDHGB1, PCDHGB2, PCDHGB3, PCDHGB4,
PCDHGB5, PCDHGB6, PCDHGB7, PCDHGC3, PCDHGC4, PCDHGC5, PCGF3, PCNX3, PCSK6, PCSK9, PCYT1A, PDCD1LG2, PDCD4, PDCL3, PDE6A, PDE6B, PDE6D, PDE6H, PDIA2, PDIA3P1, PDIA5, PDIA6, PDK2, PDLIM1, PDLIM3,
PDLIM4, PDP2, PDPK1, PDPN, PDPR, PDXDC2P, PDXP, PDZD2, PDZD4, PDZD7, PDZK1P1, PDZRN3, PEA15, PEBP4, PEF1, PEG10, PELI1, PERP, PEX1, PEX10, PEX11G, PEX14, PEX16, PEX26, PFDN1,
PFDN2, PFDN4, PFKFB3, PFKFB4, PFKP, PFN3, PGAM1, PGAM5, PGAP1, PGAP6, PGBD2, PGK1, PGLYRP3, PGPEP1L, PGS1, PHAX, PHB2, PHC2, PHEX, PHF13, PHF21A, PHF7, PHGDH, PHGR1, PHKA2,
PHLDB2, PHLDB3, PHLPP1, PHOSPHO2, PHTF2, PHYHD1, PHYHIP, PHYKPL, PI16, PI4K2B, PI4KAP1, PI4KAP2, PIAS4, PICALM, PICSAR, PIF1, PIGG, PIGM, PIGQ, PIK3CB, PIK3R2, PIM2, PIN4, PINX1, PISD,
PITPNA, PITPNB, PITPNC1, PITPNM1, PIWIL1, PIWIL3, PKD1, PKD2L2, PKHD1L1, PKM, PKMYT1, PKNOX1, PKP1, PKP2, PKP3, PKP4, PLA2G3, PLA2G4A, PLA2G4B, PLA2G4D, PLA2G4E, PLA2G6, PLA2R1, PLAC9, PLAT,
PLAUR, PLCB3, PLCD1, PLCG1, PLCXD1, PLCXD2, PLD3, PLEK2, PLEKHA2, PLEKHA5, PLEKHA6, PLEKHA7, PLEKHA8, PLEKHG5, PLEKHG6, PLEKHH3, PLEKHM2, PLEKHO1, PLEKHO2, PLIN4, PLIN5, PLOD1, PLOD3, PLP2, PLPP3,
PLPP5, PLPPR1, PLRG1, PLXDC2, PLXNB3, PLXNC1, PMEL, PMEPA1, PMF1, PML, PMM1, PMS2CL, PMS2P11, PMVK, PNMA8A, PNOC, PNPLA1, PNPLA3, POC1A, POFUT1, POFUT2, POGLUT1, POGLUT3, POLDIP3, POLI,
POLL, POLR1A, POLR1B, POLR1C, POLR1D, POLR1G, POLR2A, POLR2D, POLR2J, POLR2J2, POLR2J3, POLR2J4, POLR3D, POLR3E, POLR3G, POLR3GL, POLRMT, POM121, POM121C, POMT2, POMZP3, POP1, POR, POU2F2, POU5F1B,
PPAN, PPAN-P2RY11, PPARA, PPARD, PPCDC, PPFIBP2, PPIA, PPIB, PPIL1, PPIL6, PPM1G, PPP1R12B, PPP1R13B, PPP1R13L, PPP1R14A, PPP1R14B, PPP1R18, PPP1R27, PPP1R3G, PPP1R9B, PPP2R2B, PPP2R5C, PPP4R1L, PPP5C, PPRC1,
PQBP1, PRAM1, PRDM11, PRDM15, PRDM2, PRDM5, PRDM6, PRDX5, PREP, PRICKLE2, PRICKLE3, PRKAB1, PRKAB2, PRKAR1A, PRKCA, PRKCQ, PRKCZ, PRKD2, PRKRIP1, PRKY, PRM1, PRM2, PRM3, PRMT2, PRNP,
PROCR, PROK1, PROM2, PRORP, PROS1, PRPF40B, PRPSAP2, PRR19, PRR21, PRR22, PRR5L, PRR7, PRRC2A, PRRC2B, PRRX2, PRSS3, PRSS50, PRSS54, PRTN3, PRUNE1, PSAP, PSD3, PSD4, PSG1, PSG11,
PSG4, PSG9, PSKH1, PSMA6, PSMA7, PSMB10, PSMC3IP, PSMD7, PSMD9, PSMG3, PSMG3-AS1, PSPH, PSRC1, PTAFR, PTBP1, PTCD1, PTCH1, PTCRA, PTDSS2, PTGER4, PTGES, PTGFRN, PTGIS, PTGS2, PTK2B,
PTK7, PTMA, PTPA, PTPN3, PTPN9, PTPRB, PTPRE, PTPRG, PTTG1, PTTG1IP, PTX4, PUDP, PUM2, PUS1, PWP2, PWWP2A, PWWP2B, PXMP2, PXN, PXT1, PYCARD, PYCR2, PYDC1, PYGM, PYGO2,
PYM1, PYROXD2, QPCT, QSOX2, R3HDM2, RAB11FIP3, RAB11FIP4, RAB11FIP5, RAB15, RAB18, RAB22A, RAB26, RAB29, RAB38, RAB3IL1, RAB40C, RAB4A, RAB5C, RAB7A, RABGAP1L, RABGEF1, RABIF, RAC1, RAC3, RACGAP1,
RAET1E, RAET1G, RAI1, RALA, RALBP1, RALGAPA2, RALGDS, RALGPS1, RANBP10, RANBP3, RAP1A, RAP1GAP, RAPGEF4, RAPGEF5, RARA, RARG, RASA4, RASEF, RASGRF1, RASGRP2, RASIP1, RASL10A, RASL10B, RASSF10, RASSF5,
RB1, RBFOX1, RBFOX2, RBKS, RBM20, RBM33, RBM39, RBM4B, RBM7, RBP1, RBP2, RBPMS, RC3H1, RCAN1, RCBTB2, RCN3, RCOR3, RCSD1, RDH11, RDH8, RDX, RELL1, RELT, REN, REPIN1,
RER1, RERE, RET, RETREG3, RFNG, RFPL4B, RFTN1, RFX2, RGS14, RGS16, RGS3, RHBDD1, RHBDD2, RHBDF2, RHBDL1, RHOB, RHOF, RHOQ, RHOT2, RHPN1, RIBC2, RIC8B, RIMKLB, RIMS1, RIMS4,
RIN2, RIN3, RIOK3, RIPK1, RIPK4, RIPOR1, RLBP1, RMDN1, RNASE11, RNASE12, RNASEH1, RNASEK, RNASEL, RND1, RNF126, RNF128, RNF130, RNF135, RNF141, RNF144B, RNF151, RNF152, RNF157, RNF175, RNF19B,
RNF215, RNF217, RNF217-AS1, RNF220, RNF38, RNF43, RNF44, RNH1, RNPEP, RNU12, RNU5D-1, RNU5E-1, RNU6ATAC, ROCK1, ROPN1, RP1L1, RPA2, RPAIN, RPF2, RPH3AL, RPL10, RPL10A, RPL23AP64, RPL31P11, RPL36,
RPL39, RPL3L, RPL41, RPL5, RPL7A, RPL7L1, RPL8, RPLP0, RPLP1, RPRD1A, RPS14, RPS15, RPS2, RPS21, RPS4X, RPS6, RPS6KA1, RPS6KA6, RPS6KC1, RPS7, RPSAP52, RPUSD2, RREB1, RRP1, RRP12,
RRP9, RSPH10B, RSPH10B2, RSPRY1, RTL5, RTN4R, RTTN, RUFY4, RYK, RYR1, S100A1, S100A10, S100A11, S100A13, S100A14, S100A16, S100B, S100PBP, S1PR2, S1PR5, SACK1F, SACK1G, SACK1H, SACM1L, SAFB,
SAFB2, SALL2, SAMD14, SAMD3, SAMD4A, SAMD5, SAMD8, SAR1A, SARM1, SART3, SAV1, SBF1, SCAMP5, SCAP, SCARA3, SCARA5, SCARB1, SCARNA12, SCARNA14, SCD5, SCFD2, SCG5, SCML4, SCN4A, SCN5A,
SCN9A, SCNN1B, SCO2, SCPEP1, SCRN1, SDC1, SDHAP1, SDHAP2, SDR9C7, SEC14L2, SEC14L5, SEC16B, SEC24B, SEL1L, SELENOV, SEM1, SEMA3B, SEMA3F, SEMA3G, SEMA4B, SEMA4C, SEMA4G, SEMA6B, SENP3, SENP8,
SEPHS2, SERGEF, SERINC2, SERPINA10, SERPINB11, SERPINB13, SERPINB2, SERPINB3, SERPINF1, SERPINF2, SERPINH1, SETD1B, SETD4, SETD7, SF1, SF3B2, SFN, SFRP1, SFT2D3, SFTA1P, SFXN5, SGCA, SGCE, SGCG, SGIP1,
SGK1, SH2D5, SH3BGRL3, SH3BP1, SH3BP4, SH3BP5, SH3GL1, SH3GLB2, SH3PXD2A, SH3PXD2B, SH3RF2, SH3TC1, SHB, SHC1, SHF, SHH, SHISA7, SHISAL1, SHISAL2B, SHKBP1, SHLD2, SHLD2P1, SHMT2, SHROOM2, SIGIRR,
SIGLEC15, SIK3, SIN3A, SIPA1L3, SIRPB1, SIRPD, SIVA1, SIX3, SIX5, SKOR1, SKP2, SLA2, SLAMF6, SLAMF7, SLAMF9, SLC10A2, SLC10A6, SLC11A1, SLC12A3, SLC12A8, SLC13A2, SLC14A1, SLC16A5, SLC17A8, SLC18A1,
SLC18A3, SLC1A2, SLC1A3, SLC1A4, SLC1A5, SLC20A1, SLC20A2, SLC22A11, SLC22A13, SLC22A14, SLC22A15, SLC22A16, SLC22A17, SLC22A20P, SLC22A23, SLC22A3, SLC22A7, SLC23A2, SLC24A2, SLC24A3, SLC25A17, SLC25A28, SLC25A29, SLC25A31, SLC25A33,
SLC25A34, SLC25A39, SLC25A43, SLC25A44, SLC25A47, SLC25A5, SLC26A1, SLC26A2, SLC28A3, SLC29A1, SLC29A2, SLC29A3, SLC2A11, SLC2A4RG, SLC2A9, SLC34A1, SLC35A2, SLC35D1, SLC35F3, SLC35G6, SLC35H1, SLC37A2, SLC37A3, SLC38A4, SLC38A5,
SLC38A8, SLC39A10, SLC39A11, SLC39A6, SLC44A3, SLC45A1, SLC45A4, SLC46A1, SLC47A2, SLC49A3, SLC4A3, SLC4A7, SLC50A1, SLC52A1, SLC52A2, SLC5A10, SLC5A11, SLC5A3, SLC60A1, SLC60A2, SLC66A2, SLC6A11, SLC71A1, SLC71A2, SLC71A3P,
SLC7A11, SLC7A14, SLC7A4, SLC7A5, SLC7A7, SLC7A8, SLC8A1, SLC9A1, SLC9A6, SLC9C1, SLCO2B1, SLCO3A1, SLCO4A1, SLIT2, SLIT3, SLU7, SMAD6, SMAD7, SMARCA2, SMARCA4, SMC1B, SMCP, SMG5, SMIM11, SMPD2,
SMPDL3A, SMPDL3B, SMUG1, SMYD2, SMYD4, SNAPC2, SNAR-G1, SNCA, SNCG, SND1, SNHG9, SNN, SNORA10, SNORA14A, SNORA36C, SNORA37, SNORA38, SNORA38B, SNORA48, SNORA49, SNORA50C, SNORA5A, SNORA5B, SNORA5C, SNORA64,
SNORA66, SNORA67, SNORA69, SNORA78, SNORA80A, SNORD10, SNORD124, SNORD125, SNORD19, SNORD19B, SNORD21, SNORD24, SNORD36A, SNORD36B, SNORD36C, SNORD60, SNORD69, SNRNP70, SNRPD3, SNTA1, SNTN, SNX17, SNX27, SNX29, SNX31,
SOBP, SOCS1, SOCS3, SORBS2, SORT1, SOS1, SOST, SOWAHC, SOX10, SOX15, SOX6, SP1, SP2, SP6, SPA17, SPACA6, SPAG17, SPAG8, SPAM1, SPARC, SPATA20, SPATA21, SPATA24, SPATC1, SPATS2L,
SPCS1, SPDYC, SPDYE1, SPDYE2, SPECC1L, SPEF1, SPEG, SPEM1, SPG7, SPIDR, SPINT2, SPIRE1, SPIRE2, SPMIP8, SPNS2, SPOCK1, SPPL2A, SPPL3, SPRED2, SPRR1A, SPRR2G, SPRR4, SPRY4, SPSB1, SPSB4,
SPTB, SPTBN2, SPTBN5, SRCIN1, SRD5A3, SRF, SRGAP2, SRGAP3, SRP68, SRPK3, SRRM3, SRRM5, SRSF4, SS18L1, SSH2, SSH3, SSPN, SSR1, SSR4, ST3GAL3, ST3GAL5, ST6GALNAC1, ST7L, STAB1, STAB2,
STAC3, STAM2, STAR, STARD13, STARD5, STARD6, STAT1, STAT3, STAT4, STIM1, STING1, STK10, STK16, STK3, STK33, STK39, STMN1, STN1, STOML1, STOX2, STRC, STRN4, STUB1, STX6, STXBP1,
STXBP4, SUFU, SUGP2, SULT1A1, SULT1C2, SUN2, SUPT20H, SUPT4H1, SURF1, SURF2, SURF4, SUSD3, SWAP70, SYDE2, SYK, SYMPK, SYN2, SYNGR1, SYNGR2, SYNPO, SYNPO2, SYNRG, SYP, SYPL1, SYT11,
SYT15, SYT2, SYT5, SYT7, SYT9, SYTL1, SYTL2, SYVN1, TAB3, TACC2, TACC3, TACR2, TACSTD2, TADA2A, TADA2B, TAF11, TAF13, TAF15, TAF1C, TAF8, TAGLN2, TANC1, TANGO6, TARBP2, TARDBP,
TAS1R1, TAS1R2, TAS2R60, TBC1D1, TBC1D12, TBC1D14, TBC1D19, TBC1D2, TBC1D24, TBC1D29P, TBCD, TBL1XR1, TBL3, TBX1, TBX4, TBXAS1, TCERG1, TCF20, TCF21, TCF25, TCF4, TCF7, TCF7L1, TDRD1, TEAD1,
TEAD2, TEAD3, TEAD4, TECR, TEF, TEKT5, TELO2, TENM2, TERB1, TERC, TERF2, TET3, TEX101, TEX13B, TEX19, TEX2, TFAM, TFCP2, TFDP2, TFEB, TGFB1, TGFB1I1, TGFB3, TGFBR1, TGM2,
TGM4, TGM5, TH, THAP3, THAP7, THEM4, THRSP, TIAM1, TIMM17A, TIMM17B, TIMM22, TIMM44, TIMP3, TINAGL1, TIPARP, TIPIN, TJAP1, TK1, TK2, TKFC, TLCD3A, TLCD4, TLE4, TLK1, TLK2,
TLL2, TLN2, TLR10, TM4SF19, TM7SF2, TM9SF3, TMBIM1, TMC3, TMC8, TMCC1, TMCO4, TMED9, TMEFF2, TMEM102, TMEM105, TMEM120B, TMEM127, TMEM131, TMEM131L, TMEM135, TMEM138, TMEM140, TMEM154, TMEM164, TMEM165,
TMEM168, TMEM171, TMEM175, TMEM184A, TMEM201, TMEM204, TMEM216, TMEM218, TMEM222, TMEM231, TMEM237, TMEM255A, TMEM272, TMEM278, TMEM39A, TMEM40, TMEM42, TMEM43, TMEM45A, TMEM45B, TMEM50B, TMEM51, TMEM52, TMEM63B, TMEM79,
TMEM82, TMEM88, TMEM89, TMEM8B, TMEM91, TMF1, TMIE, TMIGD1, TMOD2, TMPRSS13, TMPRSS4, TMSB10, TNC, TNFAIP2, TNFRSF17, TNFRSF19, TNFRSF1A, TNFRSF25, TNFSF10, TNFSF11, TNFSF15, TNFSF4, TNFSF9, TNIP1, TNK1,
TNK2, TNKS2, TNNC1, TNNT2, TNP2, TNPO3, TNR, TNRC6A, TNRC6B, TNRC6C, TNS1, TNXA, TNXB, TOLLIP, TOP1, TOP1MT, TP53AIP1, TP53I13, TP53I3, TP63, TPCN1, TPM1, TPM4, TPP2, TPPP3,
TPST1, TPST2, TPTE2P3, TRAF3IP2, TRAF7, TRAIP, TRAK1, TRAPPC2L, TRAPPC3, TRAPPC6A, TREH, TRH, TRHDE, TRIM14, TRIM29, TRIM31, TRIM43B, TRIM56, TRIM62, TRIM71, TRIM72, TRIM73, TRIM74, TRIM8, TRIO,
TRIOBP, TRIP12, TRIP13, TRMT10B, TRMT112, TRMT61A, TRPC7, TRPM7, TSC1, TSC2, TSC22D2, TSEN54, TSHB, TSHZ2, TSHZ3, TSKS, TSN, TSPAN2, TSPAN5, TSPAN7, TSPO2, TSSK1B, TSSK2, TSTD1, TTBK1,
TTBK2, TTC1, TTC28-AS1, TTC39A, TTC39C, TTC7A, TTC7B, TTLL1, TTLL5, TTLL7, TTYH3, TUBA4A, TUBB, TUBG1, TUBG2, TUBGCP2, TULP1, TWSG1, TXLNA, TXNDC11, TXNDC17, TXNDC2, TXNDC5, TXNDC8, TXNIP,
TXNRD1, TXNRD2, TYMP, TYSND1, TYW1, TYW1B, U2AF2, UBA7, UBAC1, UBALD2, UBAP1, UBE2D1, UBE2D4, UBE2F, UBE2G1, UBE2U, UBE2Z, UBE3B, UBE3C, UBE4A, UBFD1, UBL3, UBLCP1, UBOX5, UBQLN2,
UBR1, UBR4, UBTD2, UBXN11, UFM1, UGGT2, UGT1A10, UGT1A5, UGT1A6, UGT1A7, UGT1A8, UGT1A9, UHRF1, ULBP1, ULBP2, ULK1, ULK4, UMODL1, UMPS, UNC13A, UNC5CL, UPK1B, UPK3B, UPK3BL1, UPP1,
UQCR10, UQCRC1, UQCRHL, URB1, USF1, USH1G, USHBP1, USO1, USP2, USP24, USP28, USP3, USP31, USP40, USP48, UTS2R, VANGL1, VAPB, VARS2, VCF1, VDAC2, VEGFC, VGLL4, VILL, VIPR1,
VIRMA, VIT, VMA21, VMAC, VPS13A, VPS33B, VPS37B, VPS4B, VPS53, VPS54, VRK1, VSIG10, VSNL1, VSX2, VTI1B, VWA1, VWA3A, VWA3B, WASF1, WASF3, WASL, WDR1, WDR24, WDR33, WDR37,
WDR41, WDR45B, WDR5, WDR59, WDR90, WDR91, WDTC1, WEE2, WFDC12, WFDC21P, WFDC5, WHAMM, WHR1, WHRN, WLS, WNK2, WNT10A, WNT16, WNT2, WNT2B, WNT3A, WNT4, WNT6, WNT7B, WRAP73,
WSB1, WWC3, WWOX, WWTR1, XIST, XKR6, XKRX, XPNPEP1, XPNPEP3, XPO6, XRCC1, XRCC3, XRCC6, XRN2, YARS1, YIF1B, YIPF3, YKT6, YTHDC1, YTHDF3, YWHAG, YWHAQ, YY1AP1, ZAP70, ZBED8L,
ZBTB17, ZBTB33, ZBTB4, ZBTB46, ZBTB48, ZBTB7A, ZC3H10, ZC3H14, ZCCHC14, ZCCHC3, ZCCHC4, ZCCHC8, ZDHHC1, ZDHHC11, ZDHHC17, ZDHHC18, ZDHHC3, ZDHHC7, ZFAND3, ZFAT, ZFP41, ZFP42, ZFP57, ZFP62, ZFP91,
ZFP91-CNTF, ZFPM1, ZFYVE21, ZFYVE27, ZFYVE9, ZGPAT, ZHX3, ZKSCAN1, ZKSCAN5, ZMAT5, ZMPSTE24, ZMYM1, ZNF12, ZNF132, ZNF155, ZNF195, ZNF212, ZNF213, ZNF217, ZNF222, ZNF230, ZNF25, ZNF267, ZNF281, ZNF282,
ZNF3, ZNF30, ZNF304, ZNF319, ZNF321P, ZNF324B, ZNF33A, ZNF34, ZNF345, ZNF358, ZNF366, ZNF385A, ZNF394, ZNF395, ZNF408, ZNF414, ZNF423, ZNF428, ZNF430, ZNF462, ZNF487, ZNF503-AS2, ZNF513, ZNF517, ZNF526,
ZNF532, ZNF543, ZNF57, ZNF576, ZNF580, ZNF581, ZNF584, ZNF589, ZNF606, ZNF652, ZNF655, ZNF658, ZNF658B, ZNF683, ZNF696, ZNF7, ZNF702P, ZNF704, ZNF710, ZNF721, ZNF750, ZNF76, ZNF767P, ZNF77, ZNF775,
ZNF789, ZNF790, ZNF8, ZNF816, ZNF827, ZNF843, ZNF853, ZNHIT1, ZNHIT2, ZNRD2, ZNRF1, ZNRF2, ZNRF4, ZP4, ZSCAN1, ZSCAN21, ZSCAN22, ZSCAN25, ZSCAN5A, ZSCAN5B, ZSCAN9, ZWILCH, ZXDB

Experiment (factor, PMID, method, cell type, species): TP63 22573176 CHIPSEQ HFKS HUMAN
